Organism: Rattus norvegicus
Source: Rat Genome Database disease ontology annotations
Evidence codes: ISO sequence orthology; ISS sequence or structural similarity

Genes annotated directly (5):
- Col17a1 (collagen type XVII alpha 1 chain): ISO from ClinVar PMID:25741868
- Col7a1 (collagen type VII alpha 1 chain): ISO from ClinVar PMID:15576681
- Krt14 (keratin 14): ISO from OMIM; ISO from ClinVar PMID:10583131; ISS from MouseDO
- Krt5 (keratin 5): ISO from ClinVar PMID:10354017; ISS from MouseDO
- Plec (plectin): ISO from ClinVar PMID:25741868

Disease: generalized severe epidermolysis bullosa simplex 1A
An epidermolysis bullosa simplex characterized by generalized non-scarring skin blistering that often occurs in clusters, progressive hyperkeratosis of the palms and soles, clumping of keratin filaments in basal epidermal cells and that has material basis in mutation in the Keratin 14 (KRT14) gene on chromosome 17q21 either the KRT5 or KRT14 genes. This is the most severe of the epidermolysis bullosa simplex types and may result in neonatal or infant lethality in some cases.
Identifier: DOID:0060735
Synonyms: EBS1A; EBS-DM; EBSDM; EBS-gen sev; epidermolysis bullosa herpetiformis Dowling-Meara; epidermolysis bullosa herpetiformis Dowling-Meara type
Parent terms: is a autosomal dominant disease; is a epidermolysis bullosa simplex
